# ZNF480 (zinc finger protein 480)

Organism: Homo sapiens
Source: ChEA3 tissue library, breast
Content: genes co-expressed with the factor in samples of this tissue

Co-expressed genes (300):
PGBD2, LCLAT1, ADAM32, CCDC169, AP002962.1, CYP46A1, FBXO15, TBC1D32, EPPIN, STK3, CFAP69, PUS7L, TIGD1, HTN1, CCDC90B, ANKRD20A3P, RP11-749H20.3, ZNF471, XRCC2, FSIP2, CYB5R4, ERVW-1, ORC4, FCRL5, EFCAB6,
DYNAP, CCDC144A, EFCAB3, FGF13, TMEM212, ANKRD36BP2, ZNF519, MIPOL1, MYLK3, ZSCAN30, STK33, CCDC122, WDPCP, FRK, FAM228B, ATP10B, MAB21L3, KPNA5, INTU, ASB3, ANKRD20A19P, B4GALNT2, ANKRD20A8P, FAM241A, RP11-536C10.3,
TMEM182, LINC00680, TMEM45A, RPAP2, NOPCHAP1, SHISA9, CAPS2, LDHAL6CP, CCDC125, GLIPR1L2, PCDHA4, ZNF670-ZNF695, TMC2, KIAA1328, AL023806.1, DDHD1, CCDC171, KCNV1, RP11-484L7.2, ZNF493, PGM5P2, HTN3, SHPRH, ASTN2, BLOC1S6,
ATP9B, TPH2, ARHGAP15, ALG11, TOGARAM2, RP11-153M7.3, NAPG, TCAF2, UNC80, SULT1B1, ZNF280D, OPHN1, DZIP3, TEX35, EYS, GADL1, MTRFR, PARP15, CMSS1, DELEC1, ZNF780A, SPINK9, CLN5, SLC38A6, SPTLC3,
IGFL4, FOXD4L5, RP11-453N18.1, CDKL5, USP33, ZC3H11D, TECRL, ODF2L, LRTM3, ACSM2A, ZNF37A, WDR89, ABCC9, NEDD4, FGGY, SLFN12L, LECT2, RP11-574M7.1, CDC27P1, MOSPD2, RP11-47I22.4, KLRD1, AKR1B15, DNAH6, PPIP5K2,
THUMPD1, CIBAR2, IQCF3, L2HGDH, APOL4, RP11-526A4.1, AC008072.1, REL, XKR9, SRD5A1, ZNF562, CTD-2311M21.2, TTC34, TFPI, ZNF124, BEND6, TCTN1, REV3L, RTKN2, CCDC30, UGGT2, ATXN3, GSG1, PLEKHA5, AC073333.1,
RPS4XP5, CSTPP1, USP37, INO80C, C4orf36, GRAMD4P3, ATP5F1AP10, TMEM106B, PCSK5, AC000367.1, GYG2P1, SPP2, RP11-241F15.3, TPM3P9, HLA-DQA1, AL354822.1, TEX9, MORC4, TPRXL, SCART1, SNX18P3, GSTO2, ADAMTSL3, CYP3A5, CCDC144BP,
ZNF765, ZNF429, RP11-455G16.1, EPB41L4A, KYNU, KATNAL2, GALR1, RP11-504P24.3, GNRHR2, EIF4E, KCNH5, DNAJC10, SYCP1, ANKEF1, SPATA6L, PACRGL, BCO2, CCT6B, AC008565.1, REXO1L1P, HERC2P8, UGT8, SCD5, FER, HERC2P5,
HHLA1, POU5F2, CCDC144NL, POLR1HASP, CDC27P3, MRPS5, CYB5R5, ROCK1P1, C4BPB, COL28A1, CYSLTR1, EFHC1, ADCY2, PATE4, AC024560.3, AC109486.1, SPC25, MCF2L2, CRYBB2P1, ZNF571, RDH16, CCDC148, UTS2B, DPY19L2P1, CDKL3,
AF111168.1, CECR7, RGR, ACOT11, OR11A1, RP11-74M13.4, THAP6, POTEC, ZNF37BP, AC007326.1, MTO1, COL19A1, GABRR3, WTIP, FPGT-TNNI3K, ZNF233, TBC1D8B, RP1-274L7.4, ACSM2B, EFCAB5, FAM47E, POFUT3, FBXO22, SLC9A4, AC079753.4,
VPS13B, DNAH8, CSMD1, TRNT1, UNC13C, RSPRY1, AC008810.1, AL135745.1, AC004813.1, WFDC11, SFT2D2, AL136097.1, SCRN3, FAM106A, CT476828.20, CFAP92, PHACTR3, ZNF445, ZNF440, FBXL2, CACNB4, RP11-169L17.3, MGAT4C, DNAAF4, ZKSCAN3,
HELB, AC009299.4, RP5-1000K24.2, MMS22L, KLHL33, RANBP17, FAM111B, DNAL1, ARHGAP28, HTRA4, CSPG4P12, ASPA, OLA1P3, AC009060.1, HERC2P4, ACBD7, DNAH11, OPRM1, FYB2, ANKRD18B, UGT2A1, C1QTNF9, AC068279.3, PPP5D1P, SYN3
